Organism: Homo sapiens
Source: miEAA, miRTarBase mature

microRNAs (65):
hsa-miR-103a-3p, hsa-miR-107, hsa-miR-1252-5p, hsa-miR-1258, hsa-miR-1265, hsa-miR-1296-3p, hsa-miR-1305, hsa-miR-140-3p, hsa-miR-142-3p, hsa-miR-1468-3p, hsa-miR-1537-5p, hsa-miR-155-5p, hsa-miR-15a-5p, hsa-miR-15b-5p, hsa-miR-16-5p, hsa-miR-188-3p, hsa-miR-195-5p, hsa-miR-196a-5p, hsa-miR-196b-5p, hsa-miR-19a-3p, hsa-miR-19b-3p, hsa-miR-2054, hsa-miR-208a-5p, hsa-miR-208b-5p, hsa-miR-3127-3p,
hsa-miR-3152-3p, hsa-miR-3153, hsa-miR-3155a, hsa-miR-3155b, hsa-miR-3185, hsa-miR-3611, hsa-miR-3614-5p, hsa-miR-424-5p, hsa-miR-4255, hsa-miR-4424, hsa-miR-4635, hsa-miR-4668-5p, hsa-miR-4694-5p, hsa-miR-4698, hsa-miR-4727-3p, hsa-miR-4764-5p, hsa-miR-4780, hsa-miR-484, hsa-miR-497-5p, hsa-miR-498-5p, hsa-miR-548aj-5p, hsa-miR-548aw, hsa-miR-548e-5p, hsa-miR-548f-5p, hsa-miR-548g-5p,
hsa-miR-548x-5p, hsa-miR-6126, hsa-miR-6134, hsa-miR-633, hsa-miR-6500-3p, hsa-miR-6733-5p, hsa-miR-6739-5p, hsa-miR-6756-3p, hsa-miR-6800-5p, hsa-miR-6802-5p, hsa-miR-6807-5p, hsa-miR-6838-5p, hsa-miR-6864-5p, hsa-miR-7854-3p, hsa-miR-8066

microRNA set: TBRG1
